GOBP_POSITIVE_REGULATION_OF_TRIGLYCERIDE_CATABOLIC_PROCESS
Homo sapiens, MSigDB 2026.2.Hs, GO biological process

positive regulation of triglyceride catabolic process

Exact source: GO:0010898

Members (7):
DAGLB APOA4 ABHD5 PRKACA PNPLA2 APOA5 APOC2
